Compounds and their targets, Probes & Drugs
Organism: Homo sapiens

PT-314: POL (biochemical pActivity 6.26)
PD004640: POL (biochemical pActivity 6.32)
PD195165: POL (biochemical pActivity 6.32; cellular pActivity 6.24); GAG-POL (inhibitor; covalent)
PD179258: POL (biochemical pActivity 6.33)
PD004996: POL (biochemical pActivity 6.34)
PD178861: POL (biochemical pActivity 6.35)
PD004453: POL (biochemical pActivity 6.37)
PD004234: POL (biochemical pActivity 6.4)
PD179274: POL (biochemical pActivity 6.4)
PD180318: POL (biochemical pActivity 6.4)
LAMIVUDINE TRIPHOSPHATE: POL (biochemical pActivity 6.4); POLG (biochemical pActivity 4.89)
PD179273: POL (biochemical pActivity 6.43)
R-82913: POL (biochemical pActivity 6.43); GAG-POL (modulator)
PD242971: POL (biochemical pActivity 6.44)
PT-316: POL (biochemical pActivity 6.46)
PT-320: POL (biochemical pActivity 6.46)
PD179268: POL (biochemical pActivity 6.47)
PD195164: POL (biochemical pActivity 6.4; cellular pActivity 6.3); GAG-POL (inhibitor; covalent)
PT-109: POL (biochemical pActivity 6.54)
RCB16007: POL (biochemical pActivity 6.55)
PD243631: POL (biochemical pActivity 6.57)
kCLY978-55069984: POL (biochemical pActivity 6.58)
PD178863: POL (biochemical pActivity 6.7)
PD178986: POL (biochemical pActivity 6.7)
PD179502: POL (biochemical pActivity 6.7)
PD180316: POL (biochemical pActivity 6.7)
PD180331: POL (biochemical pActivity 6.7)
PT-317: POL (biochemical pActivity 6.7)
UK-129485: POL (biochemical pActivity 6.72)
L-697661: POL (biochemical pActivity 6.74; cellular pActivity 8.15)
PT-304: POL (biochemical pActivity 6.82)
PT-319: POL (biochemical pActivity 6.82)
RTI-20: POL (biochemical pActivity 6.82)
PD194450: POL (biochemical pActivity 6.82); GAG-POL (inhibitor; covalent)
PT-114: POL (biochemical pActivity 6.89)
PD194453: POL (biochemical pActivity 6.89); GAG-POL (inhibitor; covalent)
R-82150: POL (biochemical pActivity 6.9)
BMS-182193: POL (biochemical pActivity 6.9)
ddThd: POL (biochemical pActivity 6.92)
PD194456: POL (biochemical pActivity 6.92); GAG-POL (inhibitor; covalent)
